Organism: Rattus norvegicus
Source: miEAA, miRWalk GO mature

microRNAs (1):
- rno-miR-27a-3p

microRNA set: GO0090181 regulation of cholesterol metabolic process
